microRNA set: GO0043499 eukaryotic cell surface binding
Species: Mus musculus
Database: miEAA, miRWalk GO mature

microRNAs (14):
- mmu-miR-124-3p
- mmu-miR-324-3p
- mmu-miR-340-5p
- mmu-let-7b-5p
- mmu-miR-24-3p
- mmu-miR-150-5p
- mmu-miR-181a-5p
- mmu-miR-31-5p
- mmu-miR-1a-3p
- mmu-miR-190a-5p
- mmu-miR-425-5p
- mmu-miR-136-5p
- mmu-miR-362-5p
- mmu-miR-758-3p
